aspartate transmembrane transport
Caenorhabditis elegans, Gene Ontology annotations

The process in which aspartate is transported across a lipid bilayer, from one side of a membrane to the other.

Identifier: GO:0015810
Parent terms: is a amino acid transmembrane transport; is a C4-dicarboxylate transport; is a acidic amino acid transport; is a nitrogen compound transport; is a carboxylic acid transmembrane transport
Child terms with annotated genes: L-aspartate transmembrane transport (3)
Aspect: biological process
Evidence codes: IBA biological aspect of ancestor; IEA electronic annotation

Genes annotated directly (3):
- K02F3.2 (putative calcium-binding mitochondrial carrier K02F3.2): involved in, IBA; IEA
- slc-25A18.1 (Mitochondrial glutamate carrier 1): involved in, IBA
- slc-25A18.2 (SLC (SoLute Carrier) homolog): involved in, IBA
